# G protein-coupled receptor activity involved in regulation of postsynaptic membrane potential

Organism: Sus scrofa
Source: Gene Ontology annotations
Aspect: molecular function
Evidence codes: IBA biological aspect of ancestor; IEA electronic annotation

A G protein-coupled receptor activity occurring in the postsynaptic membrane that is part of a GPCR signaling pathway that positively regulates ion channel activity in the postsynaptic membrane.

Genes annotated directly (3):
- GRID1 (glutamate ionotropic receptor delta type subunit 1): enables, IEA
- GRM1 (glutamate metabotropic receptor 1): enables, IBA; IEA
- GRM5 (glutamate metabotropic receptor 5): enables, IBA

Identifier: GO:0099530
Synonyms: G-protein coupled receptor activity involved in regulation of postsynaptic membrane potential
Parent terms: is a G protein-coupled receptor activity
